# layer 4 of CCx

Organism: Mus musculus
Source: Enrichr library Allen Brain Atlas
Set type: genes expressed above or below the brain average in a brain structure
Resource: http://www.brain-map.org/

Up-regulated or higher (301):
Grp Abcb6 Acbd7 Acsl1 Acvr1b Adam10 Adgra1 Adnp2 Alas2 Amhr2 Angptl7 Antxr1 Apba2 Apbb1ip Arfip1 Arfip2 Arhgap25 Arhgap26 Arhgap32 Arhgef3 Arx Atf5 Atp1a1 Atp9b Atrx
B3galt2 Bcl11a Bdkrb1 Bicra Blnk Brd9 Brsk1 Bsn C10ORF107 C17ORF53 C19ORF66 C20ORF173 C3ar1 C4ORF29 C9ORF9 Cacnb4 Capn10 Cars1 Ccdc182 Ccn1 Ccn2 Cd34 Cdc25b Cdca3 Cdh1
Cdh11 Cdipt Cdkn1b Cds1 Cercam Chmp4c Chn1 Chrd Clu Cntn3 Col5a1 Cop1 Cort Cplx3 Cryzl1 Csmd1 Csrnp3 Cxadr Cxcl14 Cyb5rl CYP4F12 Ddx50 Dennd5b Dhrs1 Hrh2
Dkk3 Dlg1 Dmrt2 Doc2a Dpf1 Dusp3 Dusp6 Efhd2 Ephb3 Ephb6 Erf Etv5 Fbxl5 Fcgbp Fezf2 Fgd5 Fgf8 Fhip1b Fndc4 Fpr2 Frmd6 Frs2 Fxyd4 Gadd45a Gale
Galnt7 Galnt9 Gata2 Gng12 Gnl2 Gpi1 Gpr161 Gpr176 Gpr75 Grik3 Grk3 Grm3 Herc4 Hip1r Hmgcr Hnf1a Hrh1 Hs6st3 Hsd11b1 Ica1l Ier5 Ifng Igfals Igsf9 Igsf9b
Il6 Kcnb1 Kcnh5 Kcnip3 Kcnq5 Khdrbs2 KIAA1045 KIAA1107 KIAA1462 Klf9 Lamc2 Tgs1 Lratd2 Lrit2 Madd Man2c1 Lpcat4 Mei1 Mei4 Mgrn1 Mia2 Mical2 Mrps17 Mst1r Mto1
Myl4 Myo5a Ndufs1 Neurod6 Neurog1 Nfix Nherf4 Nop53 Npnt Nptx2 Nr4a1 Nr4a3 Nrk Nsl1 Ntm Ntsr2 Nudt16l1 Nudt17 Nudt4 Nup160 Opn1mw Or4q3 Osbpl10 Oxct1 Pak5
Pamr1 Pcdha12 Pcdha3 Pdcd1lg2 Pde1a Pdlim1 Per1 Pgam5 Phf2 Pias2 Pigl Pim3 Pkhd1l1 Pknox2 Podnl1 Ppid Ppil1 Ppm1l Prkcb Prss27 Prss50 Psd3 Psmf1 Ptges3l Pygm
Rab11fip4 Rai14 Rb1 Rdm1 Rell1 Rfx1 Rfx4 Rgs7 Rhbdl2 Rhbdl3 Rhcg Rictor Rnf186 Rock1 Rock2 Rrm2 Rtkn Rxfp1 Satb1 Satb2 Schip1 Scn9a Sdhaf2 Sdk2 Sema4d
Senp7 Septin3 Septin9 Serpini1 Sfxn3 Sharpin Shisa5 Sirt6 Six5 Slc10a1 Slc1a2 Slc25a43 Slc28a1 Nat2 Slc60a1 Slc8a1 Smpd1 Snrnp25 Snw1 Snx14 Sobp Sox17 Spag5 Spire1 Srp68
Sstr4 Strbp Stx1a Stx3 Sulf2 Sult2b1 Sun1 Taf4 Tanc2 TAS2R40 Tbc1d24 Tbr1 Tceal9 Tcf4 Tjap1 Tlcd3b Tle4 Tmem126a Tmem151a Tmem200a Tmem217 Tmem44 Tnfrsf13c Togaram1 Top2b
Tox Trak2 Trhde Trib1 Trpm5 Ttbk1 Ttc24 Unc13a Upk2 Usp36 Usp43 Vdr Veph1 Vma12 Vps13a Vps4a Zbtb16 Zfp260 Zfp365 Zfp74 Zfpm2 Zmym1 ZNF175 ZNF358 ZNF471
ZNF606

Down-regulated or lower (300):
Abca7, Abcd4, Abcg2, Abhd5, Acads, Accs, Ace, Adamts12, Adamts19, ADH1C, Adi1, Agrn, Aif1l, Aimp2, Aldh4a1, Alg9, Alppl2, Amdhd2, Ankrd13d, Ankrd2, Ankrd55, Aox1, Ap1g2, Apoc2, Apom,
Arf6, Arhgap22, Arhgef16, Arpc2, Art4, Asf1b, Atg4a, Avil, B3gnt8, Bahcc1, Bbox1, Bbs7, Bid, Btk, Bub1, C14ORF37, C16ORF92, C17ORF74, C1ORF85, C2ORF68, C3ORF52, C5ORF30, C8ORF4, C9ORF64, Cacng4,
Cacng5, Calb2, Capza1, Cbln4, Cby3, Ccdc137, Ccdc83, Ccdc85a, Ccl19, Ccrl2, Cd86, Cd8b1, Cda, Cep55, Chpt1, Cisd2, Clca1, Col11a1, Col4a2, Comtd1, Coq8b, Crabp1, Cxcl10, Cxcl16, Dcxr,
Dera, Derl3, Dhrs7, Dhx40, Dlk1, Dnaja4, Dnajb4, Drc10, Dscam, Ebf1, Ece2, Eddm3b, Egfl8, Ehd4, Eif2b3, Elovl5, Eno4, Enox2, Entpd2, Epha8, Ephx1, Ercc4, Ercc6l, Eri1, Etnk2,
Fah, Fahd1, Fam120b, Fam162a, Fam170b, Fasl, Fbxl4, Fhad1, Fkbp14, Gabrg1, Gabrq, Gal, Galnt1, Gask1a, Gimap4, Gjd4, Glb1l2, Glo1, Glp1r, Gmps, Gpc3, Gpr45, Grb10, Gtf2a1, Gtf2h2,
Gtf3c5, Ngb, Hacd4, Haus4, Haus8, Hdac8, Hdc, Heg1, Hgfac, Hif3a, Hlcs, Homer3, Hpcal1, Hps3, Idnk, Ift52, Il22ra1, Ino80c, Irx4, Itga10, Itga2b, Jmjd8, Kcne2, Kcnj13, Kcnk16,
Kcnk7, Kctd9, Krtcap2, Ldhd, Lgals8, Lias, Lig1, Lin9, Lrch1, Lrrc43, Ly6g5c, Lyzl1, Mab21l2, Magel2, Gckr, Mapk15, Masp2, Matn1, Megf11, Mep1a, Mepe, Mettl21a, Mgarp, Mical2, Mid1,
Mip, Mkrn1, Mmp11, Mogat2, Mrps12, Musk, Mylk, Necab2, Nek5, Nfkbie, Nsun5, Odf2l, Os9, Osgin1, P4ha2, Pabpc4, Paics, Panx3, Pag1, Pappa2, Pcdha7, Pcyt1b, Pigv, Pik3ap1, Plbd1,
Plcb3, Plch1, Pnma3, Poc5, Pofut2, Pold2, Polr2b, Polr3e, Ppcs, Prelid3b, Prss56, Ptgr2, Pttg1ip, Rabl3, Radil, Raf1, Rasa4, Rassf1, Rassf7, Rc3h1, Rcc1, Rcc1l, Rcsd1, Rec8, Reg3g,
Ret, Rfxank, Rimkla, Rin2, Rnase6, Rnf151, Rnpc3, Rpp40, Rps12, Rps13, Rtl5, Scand1, Scpep1, Sdk1, Sema3d, Serpina5, Sfrp2, Sgpp1, Slc12a7, Slc16a4, Slc25a32, Slc29a1, Slc33a1, Slc41a3, Slc5a3,
Snrnp27, Snx20, Snx6, Spag1, Sparc, Spry1, Spryd4, Srbd1, Syce1, Tacr3, Tap1, Tap2, Tbc1d4, Tbck, Tbrg4, Tbxas1, Tcta, Polk, Tex261, Timp1, Tmem101, Tmem117, Tmem186, Tmem209, Tmem39b,
Tmprss11d, Tmub1, Tnk1, Traf3ip2, Trip11, Trpc7, Tspan4, Ttc12, TTC30A, Ttll12, Txndc5, Ufsp1, UGT1A3, Uso1, Usp16, Vit, Vwa3a, Wdr55, Wdsub1, Zap70, Zdhhc20, Zfp410, Zfp521, Zfp618, Zxdc
